Triglycerides
Homo sapiens, Enrichr library PhenGenI Association 2021

Set type: genes mapped to variants associated with a trait
Resource: https://www.ncbi.nlm.nih.gov/gap/phegeni

Genes (1082):
ABCA12, ACBD6, ACOXL, ACTG1P13, ACTG1P14, ADAM7, ADAMTS18, ADAMTS20, ADAMTS9-AS2, ADAR, ADCYAP1R1, ADGRB3, ADGRL2, ADH5P4, ADORA2B, AFF1, AGBL1, AGBL1-AS1, AGO2, AHCYP5, AIFM1P1, AIMP1P2, AIRE, AJAP1, AKR1B1P6,
AKR1C4, AKR1E2, ALDH2, AMMECR1L, ANGPTL4, ANK3, ANKRD50, ANXA1, APOA4, APOA5, APOB, APOC1, APOE, AQP9, AR, ARF4P5, ARGFX, ARHGAP15, ARHGAP16P, ARHGAP26, ARHGAP29, ARHGEF10L, ARHGEF28, ARHGEF38, ARL15,
ARL2BPP7, ARMC8P1, ARMH4, ARRB1, ASAH2, ASB3, ASCC3, ASH2L, ASTN1, ATF1P1, ATG3P1, ATG4C, ATP11B, ATP13A5, ATP2B1, ATP5MC2P2, ATP5MFP3, ATP5PBP6, ATP5PDP2, ATP6V1G1P6, AUH, AUTS2, AVEN, B3GALT1, BACE2,
BAGE2, BAZ1B, BBX, BCL3, BEND3, BLZF1, BMAL1, BMP2, BRD2, BRINP1, BSX, BTF3P9, BUD13, C11orf87, C20orf173, C2orf92, C5orf67, C6orf118, CAAP1, CABCOCO1, CABP1, CACNA1D, CACNA2D4, CACNB2, CADPS2,
CAMK1D, CAMKMT, CAND1.11, CAPN2, CAPN3, CAPSL, CARM1LP, CARMN, CASC15, CASC16, CASP3, CBLN2, CCDC102B, CCDC121, CCDC141, CCDC179, CCDC25, CCDC34P1, CCDC54, CCDC59, CCDC71L, CCDC8, CCP110, CCR6, CCSER1,
CCSER2, CD109, CD180, CD34, CD38, CD44, CD46, CDC14C, CDC42P6, CDCA4P1, CDCA7, CDH11, CDH18, CDH20, CDH7, CDK14, CDRT15P1, CELSR2, CENPC, CENPI, CEP68, CERS3, CERT1, CETP, CHCHD2P7,
CHD7, CHD9, CHI3L2, CHIAP1, CHRAC1, CHRM2, CHST2, CILP2, CITED2, CLDN12, CLNK, CLTB, CNTN5, CNTNAP5, COL12A1, COL1A1, COL27A1, COL6A5, COL8A1, CORO2B, COX6A1P1, COX6A1P3, COX6CP6, CPLX2, CPNE4,
CRHBP, CRPP1, CRTC3, CSMD1, CTBP2P3, CTNNA3, CTSB, CUL4AP1, CWC15, CXCL13, CYCSP22, CYCSP42, CYP26A1, CYP7B1, CYYR1, CYYR1-AS1, DAB1, DAB2IP, DAOA-AS1, DBF4P1, DCHS2, DENND2D, DICER1, DIP2C, DLGAP2,
DMP1, DMRTA1, DNAH17, DNAJB9, DNM1L, DNM1P37, DNMT1, DOCK4, DOCK7, DOK7, DPP4, DPPA3, DPYD, DPYD-AS1, DSCAML1, DSTNP5, DTHD1, DTWD2, DUSP3, DYNC1I2P1, ECT2, EDA2R, EDN3, EEF1A1P15, EFCAB11,
EGFEM1P, EGFR, EHF, EIF2AK1, EIF3H, EIF3KP1, EIF4BP1, EIF4BP3, EMX2, ENTPD5, EPB41L4A, EPHA3, EPHA4, EPHX1, EPS8, ERC2, ERGIC3, ESRRG, EXOC4, EXOC5, EXOC5P1, EYA2, F13A1, FADS1, FAF2,
FAM117B, FAM133A, FAM135B, FAM13C, FAM149B1P1, FAM167A-AS1, FAN1, FAR2, FAT4, FBLN5, FBXL7, FCN1, FERD3L, FGD4, FGFBP1, FGFR3P2, FLRT2, FMN2, FOXL2NB, FOXN2, FRMD5, FRMPD1, FRMPD4, FRZB, FTH1P3,
FTLP7, FTLP9, FTO, FYN, GABRA2, GALNT15, GALNT17, GALNT2, GALNTL6, GARIN3P1, GAS6, GAS6-AS1, GATAD2A, GATB, GBE1, GCK, GCKR, GCNT1P2, GDF3, GDI2P1, GDNF-AS1, GHRL, GHRLOS, GIN1, GLIS3,
GLRX, GLS, GLULP6, GNG4, GOLIM4, GOT2P1, GPC1, GPM6A, GPN1, GPR25, GPR85, GPX1P2, GRHL1, GRID1, GRIK2, GRIN2A, GRM7, GRM8, GRXCR2, GTF3AP1, GTSCR1, HABP2, HAVCR1, HCG27, HDAC4,
HECTD2-AS1, HECTD4, HERPUD1, HGFAC, HIGD1AP3, HLA-B, HMBOX1, HMGA1P6, HMGB1, HMGB1P26, HMGB1P32, HMGB3P19, HMGB3P3, HMGCR, HMGN1P31, HNF4G, HNRNPA1P46, HNRNPA1P47, HNRNPA1P57, HNRNPA1P60, HNRNPA1P67, HNRNPC, HOXC-AS1, HOXC9, HPN,
HPN-AS1, HRH4, HS3ST4, HSPA8P8, HSPD1P11, HSPD1P15, HSPE1P1, HTR2C, ICE1, ICOS, IFITM10, IFNGR1, IGBP1P5, IGF1R, IGFBP4, IGFBPL1, IGSF11, IKZF2, IL1RAPL1, IL1RN, IL38, ILF3, INAVA, INHBC, INSR,
INSYN2A, IQGAP2, IRF2, IRF8, ITPK1, ITPR1, JAKMIP1, JAZF1, JMJD1C, JUN, KCNA1, KCNA5, KCNB2, KCNIP4, KCNK13, KCNK2, KCNN2, KCTD12, KCTD2, KEL, KIAA0087, KIAA1217, KIF6, KLHL13, KLHL29,
KLHL8, KLRD1, KRT19P2, KRT19P3, KRTAP1-3, LAMA1, LAMC1, LAMC2, LARP1BP1, LARP7P4, LDAH, LDHBP3, LEPR, LETR1, LGALSL, LGI2, LHX5, LINC00092, LINC00290, LINC00308, LINC00348, LINC00351, LINC00433, LINC00457, LINC00550,
LINC00583, LINC00587, LINC00589, LINC00603, LINC00613, LINC00642, LINC00649, LINC00676, LINC00703, LINC00705, LINC00838, LINC00861, LINC00900, LINC00911, LINC00922, LINC00924, LINC00963, LINC00992, LINC01016, LINC01049, LINC01082, LINC01108, LINC01111, LINC01122, LINC01134,
LINC01139, LINC01191, LINC01234, LINC01235, LINC01250, LINC01376, LINC01476, LINC01512, LINC01567, LINC02145, LINC02694, LINC02903, LINC02913, LINC02915, LIPC, LMBRD1, LMO7DN, LOC100128714, LOC100507073, LOC100507377, LOC101927351, LOC101927421, LOC101927580, LOC101927964, LOC101928694,
LOC101928721, LOC101928978, LOC101928985, LOC101929290, LOC101929615, LOC101929710, LOC102724766, LOC157273, LOC339529, LOC340512, LOC400756, LOC401281, LOC401478, LOC440446, LOC642484, LOC643542, LOC727896, LOC90768, LPA, LPIN2, LPIN3, LPL, LPP, LRFN2, LRIG1,
LRIT3, LRRC19, LRRTM1, LTBP1, MACIR, MAGI1, MAGI2, MALRD1, MAML3, MAOA, MAP1LC3P, MAP3K7, MAPK6P2, MAPRE1P1, MARCHF1, MARCO, MARK2P14, MARK2P15, MARK2P5, MAST4, MASTL, MATN1, MAU2, MBD2, MC4R,
MDGA2, MED10, MED6P1, MEF2C, MEF2C-AS1, MEIS3P1, MET, METAP1, METTL15P2, METTL18, METTL25, MGC34796, MICB, MIPEPP3, MIR1202, MIR1255B1, MIR1265, MIR1302-1, MIR1322, MIR1343, MIR148A, MIR297, MIR3622A, MIR4268, MIR4275,
MIR4293, MIR4422, MIR4426, MIR4431, MIR4439, MIR4494, MIR4532, MIR4643, MIR4644, MIR4693, MIR4757, MIR4759, MIR548AG1, MIR548BA, MIR548H3, MIR5580, MIR5702, MIR6082, MIR6130, MIR622, MIR646, MIR651, MIR6774, MIR8054, MIR8062,
MLIP, MLN, MLXIPL, MPP3, MPZL3, MRPL50P1, MRPL50P4, MRPS16P1, MRPS35P1, MRPS36P1, MRPS36P5, MRPS6, MSRA, MTCL1P1, MTCO2P1, MTMR9, MTND1P36, MTND2P19, MTND2P30, MTND4P25, MTND5P3, MTPN, MUC22, MUSK, MX1,
MYO16-AS1, MYRF, MYSM1, NAB1, NAMPT, NANOGP10, NARS2, NAT2, NBPF3, NCAM2, NDUFA12, NEFM, NEIL3, NELL1, NEUROD6, NFATC2, NFE2L3, NFIA, NFIL3, NFKB1, NID2, NIP7P1, NKX2-1-AS1, NMNAT1P2, NOTCH4,
NOX3, NPHP3-ACAD11, NPR3, NPS, NPVF, NR2F2-AS1, NRBP1, NRG1, NRG3, NRIP1, NRP1, NRXN1, NTM, NUDCD1, NUDT12, NUDT7, NUFIP1P1, NUP37, NUS1P2, NXPH1, NYAP2, OLFM1, OLFM4, OLIG3, OMA1,
ONECUT1, OPRM1, OR10A2, OR10A4, OR10J6P, OR10V7P, OR10X1, OR10Z1, OR2B7P, OR2W2P, OR7E158P, OR7E94P, OSTN, OTOS, PACRG, PAICSP7, PALM2AKAP2, PARVA, PAX7, PBX2P1, PBX4, PCAT4, PCBP2P3, PCCB, PCDH15,
PCDH8P1, PCDH9, PCIF1, PCNT, PCNX2, PCSK7, PDE10A, PDE1C, PDE4B, PDE4D, PDXDC1, PEBP4, PEPD, PER3P1, PFKP, PGBD3P1, PGBD4P8, PHYHIP, PIEZO2, PIGV, PINX1, PITX2, PKHD1, PLA2G6, PLCG1,
PLCL2, PLEKHG1, PLGRKT, PLTP, PLXDC2, PLXNA2, PMEPA1, PNMA8A, PNPLA4, POC5, POLK, POLR1F, POLR2A, POMC, POU6F2, PPARGC1A, PPARGC1B, PPIAP7, PPIEL, PPM1H, PPP1R1AP2, PPP1R21, PPP1R2B, PPP2R3A, PRCP,
PRDM9, PRDX4P2, PRELID2, PRG4, PRKAA2, PRLR, PROX1, PROX1-AS1, PRPF31, PRR16, PRR23A, PRRX1, PRRX2, PRSS38, PSD3, PSMA8, PSMB1, PSMC1P3, PSORS1C3, PTGER4, PTMAP8, PTN, PTPN11, PTPN14, PTPRD,
PTPRG, PTPRU, PXDNL, QKI, QRFPR, R3HDM1, R3HDM2, RAB11FIP2, RAB17, RAB5CP2, RABGAP1L, RAC1P1, RAC1P2, RAD21, RAF1P1, RANBP3L, RANBP6, RAP1GDS1, RASSF8, RB1, RBFOX3, RBM22P2, RBMXP3, RGS18, RGS2,
RGS7, RIPK2, RIPOR2, RNA5SP144, RNA5SP155, RNA5SP169, RNA5SP173, RNA5SP181, RNA5SP215, RNA5SP231, RNA5SP272, RNA5SP293, RNA5SP32, RNA5SP347, RNA5SP349, RNA5SP394, RNA5SP404, RNA5SP459, RNA5SP63, RNA5SP87, RNF32-DT, RNPC3, RNU6ATAC, RNU6ATAC5P, RNU7-2P,
RNU7-51P, RORB, RP1, RPAP3, RPGRIP1, RPL10AP12, RPL11P3, RPL12P34, RPL13AP24, RPL13AP9, RPL15P15, RPL15P2, RPL17P25, RPL17P29, RPL17P33, RPL18AP17, RPL18P1, RPL18P11, RPL18P7, RPL19P13, RPL21P103, RPL21P110, RPL21P119, RPL21P126, RPL21P131,
RPL21P17, RPL21P36, RPL21P37, RPL21P69, RPL23AP37, RPL23AP38, RPL23AP39, RPL23AP44, RPL23AP59, RPL23AP81, RPL26P5, RPL29P27, RPL29P29, RPL29P32, RPL30P9, RPL31P23, RPL31P32, RPL31P36, RPL31P39, RPL31P41, RPL31P55, RPL34P23, RPL35AP15, RPL36AP23, RPL36AP6,
RPL36P1, RPL37P13, RPL3P3, RPL4P5, RPL5P15, RPL5P19, RPL5P7, RPL6P17, RPL6P5, RPL7AP18, RPL7AP50, RPL7L1P8, RPL7P13, RPL7P33, RPL7P48, RPL9P13, RPS14P10, RPS15AP27, RPS15AP30, RPS15AP34, RPS16P2, RPS17P15, RPS17P2, RPS17P8, RPS23P3,
RPS26P13, RPS26P24, RPS26P51, RPS27AP4, RPS3AP46, RPS3AP49, RPS4XP9, RPS8P8, RPSAP1, RPSAP19, RPSAP50, RPSAP55, RSPO3, RTL4, RTN4, RUNX1T1, RXRA, RYR2, S100Z, S1PR2, SAP130, SCAMP1, SCFD1, SCGN, SCN3B,
SDC1, SEC31B, SELE, SEMA5B, SEMA6D, SEPHS1P7, SEPHS2P1, SERINC5, SESN3, SFPQ, SGCEP1, SGCZ, SHH, SHISA6, SIK3, SIPA1L1, SLC12A8, SLC16A7, SLC25A5P9, SLC27A2, SLC30A3, SLC35D4, SLC35F1, SLC35F4, SLC35G3,
SLC39A12, SLC39A8, SLC45A1, SLC8A1, SLC8A1-AS1, SMIM15-AS1, SMIM21, SMYD2, SNAPC3, SNAR-I, SNORD3F, SNORD3P3, SNRPEP10, SNX10, SNX17, SOBP, SOD2P1, SOST, SP3, SPATA18, SPATA31H1, SPEF2, SPNS2, SPON1, SREK1,
SRGAP3, SRIP1, SSBP3, ST13P11, ST13P20, ST13P7, ST13P8, STEAP2-AS1, STOX2, STRN3, SUGP1, SULF2, SUMF1, SUMO2P5, SUMO2P6, SUSD4, SV2C, SYN2, SYNE1, SYT9, TAFA1, TAFA2, TAGLN, TAS1R2, TBL2,
TBX18, TCEA1P3, TCF7L2, TCP10L2, TDH, TDRD15, TDRKH, TEAD4, TECRP1, TEK, TENT5A, TERF1P3, TFDP1P1, THEMIS3P, THOC3, THSD4, THUMPD2, TIMD4, TM2D1, TM4SF5, TM6SF2, TMC5, TMC6, TMEM114, TMEM26,
TMEM97P2, TMOD1, TMPRSS2, TMTC2, TNFSF15, TNFSF18, TNFSF8, TNRC6A, TOMM40, TP53BP1, TPT1P9, TPTE, TRDN, TRH-GTG1-9, TRHR, TRI-AAT12-1, TRIB1, TRMT112P1, TRPS1, TSBP1, TSHZ2, TSN, TTC13, TTC7B, TTC9,
TTLL11, TTN, TUBB8P10, TXNL1P1, TYW1B, UBA5, UBA52P1, UBA52P6, UBBP5, UBR1, UNC45B, UNC93A, UNGP2, UQCRHP4, USP46, UTP20, UTP23, VCX, VDAC1P10, VDAC1P12, VEGFA, VEGFC, VIT, VKORC1P2, VN1R57P,
VN1R70P, VPS13A-AS1, VPS35L, VWC2, WASF5P, XKR4, XKR6, XRCC6P5, YTHDC2, YWHAQP1, YWHAQP9, YWHAZP5, ZC3H12C, ZC3H7A, ZCCHC8, ZDHHC18, ZFHX3, ZMIZ1, ZMYND15, ZNF101, ZNF254, ZNF299P, ZNF335, ZNF462, ZNF512,
ZNF516, ZNF518B, ZNF664, ZNF664-FAM101A, ZPR1, ZRANB3, ZSWIM6
